increased skeletal muscle glycogen level
Rattus norvegicus, Rat Genome Database, Mammalian Phenotype annotations

greater than the normal concentration of a readily converted carbohydrate reserve in skeletal muscle

Identifier: MP:0010401
Synonyms: increased striated muscle glycogen level
Parent terms: is a abnormal skeletal muscle glycogen level; is a increased muscle glycogen level

Genes whose perturbation gives this phenotype (2):
- Abcc8 (ATP binding cassette subfamily C member 8): PMID:30616503
- Tbc1d1 (TBC1 domain family member 1): PMID:28808062
